suppurative lymphadenitis
Homo sapiens, Harmonizome dataset DISEASES Text-mining Gene-Disease Association Evidence Scores

Set type: disease
Association: gene-disease associations from automated text-mining of biomedical literature
Measurement: association by text-mining

Genes (9):
FRG1, DOCK8, CYBB, WEE1, IFNGR1, HSF4, HRH2, STAT3, CAT
